Disease: fascioliasis
Species: Saccharomyces cerevisiae S288C
Database: Alliance of Genome Resources disease annotations
Description: A parasitic helminthiasis infectious disease that involves parasitic infection of the bile ducts of the liver by Fasciola hepatica or Fasciola gigantica. During the acute phase, manifestations include abdominal pain, hepatomegaly, fever, vomiting, diarrhea, urticaria and eosinophilia. Occasionally, infection occurs in intestinal wall, lungs, subcutaneous tissue, and pharyngeal mucosa.
Identifier: DOID:885
Synonyms: Fasciola hepatica infection; infection by Fasciola; liver flukes; sheep liver fluke infection
Parent terms: is a bile duct disease; is a fasciolopsiasis; is a Parasitic Liver Diseases
Evidence codes: IEA electronic annotation

Associated genes (2):
- GDH3 (glutamate dehydrogenase (NADP(+)) GDH3): marker via orthology, IEA based on Glud1 (Rno)
- GDH1 (glutamate dehydrogenase (NADP(+)) GDH1): marker via orthology, IEA based on Glud1 (Rno)
